Organism: Mus musculus
Source: Gene Ontology annotations
Aspect: biological process
Evidence codes: IEP expression pattern

Genes annotated directly (1):
- Uqcrq (ubiquinol-cytochrome c reductase, complex III subunit VII): involved in, IEP PMID:16901643

Further genes annotated to more specific terms (1):
- Pitx2 (paired-like homeodomain transcription factor 2)

GO term: subthalamus development
The process whose specific outcome is the progression of the subthalamus over time, from its formation to the mature structure. The subthalamus is the anterior part of the diencephalon that lies between the thalamus, hypothalamus, and tegmentum of the mesencephalon, including subthalamic nucleus, zona incerta, the fields of Forel, and the nucleus of ansa lenticularis.
Identifier: GO:0021539
Parent terms: is a animal gross anatomical part developmental process; part of diencephalon development
Child terms with annotated genes: subthalamic nucleus development (1)
